Organism: Caenorhabditis elegans
Source: WormEnrichr library GO Biological Process AutoRIF
Set type: genes linked to the term through PubMed papers that mention both

Genes (57):
- aak-2 (5'-AMP-activated protein kinase catalytic subunit alpha-2)
- akt-1 (Serine/threonine-protein kinase akt-1)
- atf-7 (Transcription factor atf-7)
- ced-10 (Ras-related protein ced-10)
- daf-14 (Smad-related protein daf-14)
- daf-15 (Raptor N-terminal CASPase-like domain-containing protein)
- daf-16 (Forkhead box protein O)
- daf-2 (Insulin-like receptor subunit beta;Protein kinase domain-containing protein;receptor protein-tyrosine kinase)
- daf-28 (uncharacterized protein)
- daf-3 (Smad protein daf-3)
- daf-5 (Ski protein homolog)
- daf-7 (Dauer larva development regulatory growth factor daf-7)
- daf-8 (Smad protein daf-8)
- dat-1 (Sodium-dependent dopamine transporter)
- dlk-1 (Mitogen-activated protein kinase kinase kinase dlk-1)
- dop-1 (Dopamine receptor 1)
- dpy-28 (Condensin complex subunit 1)
- egl-45 (Eukaryotic translation initiation factor 3 subunit A)
- flr-4 (Serine/threonine-protein kinase flr-4)
- gbb-2 (Gamma-aminobutyric acid type B receptor subunit 2)
- gcy-22 (Receptor-type guanylate cyclase gcy-22)
- gcy-5 (Receptor-type guanylate cyclase gcy-5)
- glo-3 (Gut granule LOss)
- hlh-30 (Helix-loop-helix protein 30)
- htp-3 (HORMA domain-containing protein)
- ifg-1 (MIF4G domain-containing protein)
- ins-1 (Insulin-like peptide INSL5)
- ins-11 (B-chain-like peptide)
- ins-17 (Insulin-like peptide 17)
- ins-18 (INSulin related)
- ins-4 (putative insulin-like peptide beta-type 1)
- ins-6 (putative insulin-like peptide beta-type 5)
- ins-7 (Insulin-like peptide 7;putative insulin-like peptide beta-type 4)
- ist-1 (IRS-type PTB domain-containing protein)
- let-60 (Ras protein let-60)
- lin-12 (lin-12/Notch intracellular domain)
- lin-45 (Raf homolog serine/threonine-protein kinase)
- mdt-28 (Coiled-coil domain-containing protein mdt-28)
- mec-4 (Degenerin mec-4)
- nhr-1 (Nuclear hormone receptor family member nhr-1;Nuclear receptor domain-containing protein)
- nhr-8 (Nuclear hormone receptor family member nhr-8)
- nlp-14 (Neuropeptide-Like Protein)
- nlp-18 (Neuropeptide-Like Protein)
- nlp-9 (Neuropeptide-Like Protein)
- npr-1 (Neuropeptide receptor npr-1)
- nsy-1 (Mitogen-activated protein kinase kinase kinase nsy-1;mitogen-activated protein kinase kinase kinase)
- osm-11 (Notch ligand osm-11)
- pdfr-1 (Calcitonin receptor-like protein 1)
- pgrn-1 (Granulins domain-containing protein)
- rho-1 (Ras-like GTP-binding protein rhoA)
- rict-1 (RICTOR_N domain-containing protein;Rapamycin-insensitive companion of mTOR domain-containing protein)
- sek-1 (Dual specificity mitogen-activated protein kinase kinase sek-1)
- skn-1 (BZIP domain-containing protein;Protein skinhead-1)
- ssu-1 (Sulfotransferase ssu-1)
- sta-2 (Signal transducer and activator of transcription b)
- unc-13 (Phorbol ester/diacylglycerol-binding protein unc-13;Protein kinase C)
- wapl-1 (WAPL domain-containing protein;Wings apart-like protein homolog 1)

Gene list: regulation of peptide secretion (GO:0002791)
